GOBP_PROTEIN_HOMOTETRAMERIZATION
Mus musculus, MSigDB 2026.2.Mm, GO biological process

protein homotetramerization

Exact source: GO:0051289

Members (80):
- Acaca (acetyl-Coenzyme A carboxylase alpha)
- Acacb (acetyl-Coenzyme A carboxylase beta)
- Acot13 (acyl-CoA thioesterase 13)
- Aldh1a2 (aldehyde dehydrogenase family 1, subfamily A2)
- Aldh1a3 (aldehyde dehydrogenase family 1, subfamily A3)
- Aldh9a1 (aldehyde dehydrogenase 9, subfamily A1)
- Aldoa (aldolase A, fructose-bisphosphate)
- Apip (APAF1 interacting protein)
- Appl2 (adaptor protein, phosphotyrosine interaction, PH domain and leucine zipper containing 2)
- Aqp2 (aquaporin 2)
- Aqp4 (aquaporin 4)
- Aqp5 (aquaporin 5)
- B2m (beta-2 microglobulin)
- Cbr4 (carbonyl reductase 4)
- Cby1 (chibby family member 1, beta catenin antagonist)
- Crtc1 (CREB regulated transcription coactivator 1)
- Crtc2 (CREB regulated transcription coactivator 2)
- Crtc3 (CREB regulated transcription coactivator 3)
- Cryz (crystallin, zeta)
- Cth (cystathionine gamma lyase)
- Defa17 (defensin, alpha, 17)
- Defa2 (defensin, alpha, 2)
- Defa23 (defensin, alpha, 23)
- Defa24 (defensin, alpha, 24)
- Defa25 (defensin, alpha, 25)
- Defa26 (defensin, alpha, 26)
- Defa27 (defensin, alpha, 27)
- Defa28 (defensin, alpha, 28)
- Defa3 (defensin, alpha, 3)
- Defa30 (defensin, alpha, 30)
- Defa31 (defensin, alpha, 31)
- Defa34 (defensin, alpha, 34)
- Defa40 (defensin, alpha, 40)
- Defa5 (defensin, alpha, 5)
- Dnm1 (dynamin 1)
- Evl (Ena-vasodilator stimulated phosphoprotein)
- Gbp5 (guanylate binding protein 5)
- Gls (glutaminase)
- Gnmt (glycine N-methyltransferase)
- Golga2 (golgin A2)
- Gria3 (glutamate receptor, ionotropic, AMPA3 (alpha 3))
- Hcn1 (hyperpolarization activated cyclic nucleotide gated potassium channel 1)
- Hprt1 (hypoxanthine phosphoribosyltransferase 1)
- Hsd17b10 (hydroxysteroid (17-beta) dehydrogenase 10)
- Icam5 (intercellular adhesion molecule 5, telencephalin)
- Itpr1 (inositol 1,4,5-trisphosphate receptor 1)
- Itpr3 (inositol 1,4,5-triphosphate receptor 3)
- Kcnj12 (potassium inwardly-rectifying channel, subfamily J, member 12)
- Kcnj2 (potassium inwardly-rectifying channel, subfamily J, member 2)
- Kcnn4 (potassium intermediate/small conductance calcium-activated channel, subfamily N, member 4)
- Kcnt1 (potassium channel, subfamily T, member 1)
- Mat1a (methionine adenosyltransferase 1A)
- Mcoln1 (mucolipin 1)
- Me1 (malic enzyme 1, NADP(+)-dependent, cytosolic)
- Osbpl2 (oxysterol binding protein-like 2)
- Palb2 (partner and localizer of BRCA2)
- Pkd2 (polycystin 2, transient receptor potential cation channel)
- Pkd2l1 (polycystic kidney disease 2-like 1)
- Ryr1 (ryanodine receptor 1, skeletal muscle)
- Ryr3 (ryanodine receptor 3)
- Samhd1 (SAM domain and HD domain, 1)
- Shmt1 (serine hydroxymethyltransferase 1 (soluble))
- Shmt2 (serine hydroxymethyltransferase 2 (mitochondrial))
- Sod2 (superoxide dismutase 2, mitochondrial)
- Ssbp1 (single-stranded DNA binding protein 1)
- Sycp1 (synaptonemal complex protein 1)
- Tdo2 (tryptophan 2,3-dioxygenase)
- Thg1l (tRNA-histidine guanylyltransferase 1-like (S. cerevisiae))
- Tk1 (thymidine kinase 1)
- Trpa1 (transient receptor potential cation channel, subfamily A, member 1)
- Trpm2 (transient receptor potential cation channel, subfamily M, member 2)
- Trpm3 (transient receptor potential cation channel, subfamily M, member 3)
- Trpm4 (transient receptor potential cation channel, subfamily M, member 4)
- Trpm7 (transient receptor potential cation channel, subfamily M, member 7)
- Trpv1 (transient receptor potential cation channel, subfamily V, member 1)
- Trpv5 (transient receptor potential cation channel, subfamily V, member 5)
- Trpv6 (transient receptor potential cation channel, subfamily V, member 6)
- Upb1 (ureidopropionase, beta)
- Usp16 (ubiquitin specific peptidase 16)
- Vasp (vasodilator-stimulated phosphoprotein)
